Organism: Homo sapiens
Source: miEAA, NPInter mature

microRNAs (4):
hsa-miR-296-3p, hsa-miR-7-2-3p, hsa-miR-1251-5p, hsa-miR-361-3p

microRNA set: RP11-34F13.2
